GO term: regulation of cellular response to glucose starvation
Species: Candidozyma auris
Database: Gene Ontology annotations
Description: Any process that modulates the frequency, rate or extent of cellular response to glucose starvation.
Identifier: GO:1904547
Parent terms: is a regulation of response to nutrient levels; is a regulation of cellular response to stress
Regulates: regulates cellular response to glucose starvation
Aspect: biological process
Evidence codes: IEA electronic annotation

Genes annotated directly (1):
- B9J08_002497: acts upstream of or within, IEA
